# 1,3,5-Tris(4-hydroxyphenyl)-4-propyl-1H-pyrazole CTD 00003875

Organism: Homo sapiens
Source: Enrichr library DSigDB
Set type: genes related to a drug: targets, kinase assay hits, perturbation signatures and literature links
Resource: http://tanlab.ucdenver.edu/DSigDB/DSigDBv1.0/

Genes (21):
- PTGER2 (prostaglandin E receptor 2)
- CYP2C9 (cytochrome P450 family 2 subfamily C member 9)
- HSD17B10 (hydroxysteroid 17-beta dehydrogenase 10)
- ESR1 (estrogen receptor 1)
- NR3C1 (nuclear receptor subfamily 3 group C member 1)
- CYP2D6 (cytochrome P450 family 2 subfamily D member 6 (gene/pseudogene))
- CYP2C19 (cytochrome P450 family 2 subfamily C member 19)
- KCNK3 (potassium two pore domain channel subfamily K member 3)
- PPARG (peroxisome proliferator activated receptor gamma)
- SLC12A5 (solute carrier family 12 member 5)
- KCNE1 (potassium voltage-gated channel subfamily E regulatory subunit 1)
- PLA2G7 (phospholipase A2 group VII)
- KCNQ1 (potassium voltage-gated channel subfamily Q member 1)
- CYP1A2 (cytochrome P450 family 1 subfamily A member 2)
- CYP3A4 (cytochrome P450 family 3 subfamily A member 4)
- ESR2 (estrogen receptor 2)
- HIF1A (hypoxia inducible factor 1 subunit alpha)
- ATXN2 (ataxin 2)
- HNF4A (hepatocyte nuclear factor 4 alpha)
- PRKN (parkin RBR E3 ubiquitin protein ligase)
- LAMP3 (lysosome associated membrane protein 3)
